20215513-TableS3
Homo sapiens, Harmonizome dataset GeneSigDB Published Gene Signatures

Study: PMID:20215513
Link: http://genesigdb.org/genesigdb/signaturedetail.jsp?signatureId=20215513-TableS3
Set type: PubMedID
Association: gene-PubMedID associations by PubMedID of publication reporting gene signature
Measurement: association by data aggregation

Genes (180):
ABCB1 ABCF1 ABCG2 ABHD2 AGR2 AMOTL2 ANKRD22 ANXA4 ARHGAP12 ARHGAP29 ARHGEF1 ARPC1B BACE2 BASP1 BEX1 BEX5 BIN3 BNIP3 BTN2A1 CBX1 CCN1 CD274 CDK5R1 CDKN2C CEACAM5
CEBPG CFTR CITED2 CLU COL12A1 COL5A1 COPG2 COX19 CRIM1 CRYL1 CSK CSNK1D CUL4B CXCL2 DAAM1 DENND5A DERA DKK1 DNMBP DSTYK DUSP4 DUSP5 DUSP6 EDNRB ELF1
EPS8L3 ERBB3 ERP44 ETFA ETV4 ETV5 EZR FBN2 FGFR1 FHL1 FOSL2 FOXA2 FUT3 FXYD5 FZD2 G0S2 GALNT11 GAMT GCNT3 GDF15 GPNMB GPR176 GPX2 GREM1 HDDC2
HEG1 HLTF HMCN1 HSPA13 IL1B IL6 IL6R INA INPP1 IRAK2 ITPR3 KANK1 KCNAB2 KCNMA1 KIF1B KLK11 LARP6 LEF1 LFNG LGALS3 LGALS3BP LGALS4 LONP2 LONRF1 LONRF3
LOX LTBP1 LYZ LZTS1 MAP2K1 MAP2K3 MAP3K14 MAP3K2 MAP7D1 MAPK13 MAPK8 MBNL3 MIPEP MIR1182 MTNAP1 MTR MUC13 MYLK NCK1 NHSL1 NLRP2 NRP1 PARP12 PEA15 PHF13
PHLDA1 PHLDB2 PIK3C2B PIM1 PKIG PLAUR PLPP2 PPP1R1B PROS1 RAB21 RASSF3 RDX RRAGD S100A6 SERPINB1 SERPINE1 SETDB2 SLC10A3 SLC38A5 SLC7A1 SLC7A8 SLCO4A1 SLIT2 SNTB1 SOX9
SP100 SPRY2 SPRY4 STAC STAT6 STXBP1 TCF4 TFE3 TFF3 TMEM87A TOX3 TRAM2 TRIB1 TRIB2 TRIM2 TRIM8 TRIO TSC22D2 TUBA1A TUBB6 TYR VEGFA VPS36 VRK3 ZMYM4
ZNF106 ZNF606 ZNF639 ZNFX1 ZRANB1
